Organism: Homo sapiens
Source: DisGeNET, all sources
Class: Disease or Syndrome

Score 0.1 to 0.3 (1):
- IL6 (interleukin 6)

Score below 0.1, mostly text-mined (9):
- HP (haptoglobin)
- GULOP (gulonolactone (L-) oxidase, pseudogene)
- STAT3 (signal transducer and activator of transcription 3)
- TNF (tumor necrosis factor)
- RGN (regucalcin)
- AKR1A1 (aldo-keto reductase family 1 member A1)
- HPGDS (hematopoietic prostaglandin D synthase)
- SLCO6A1 (solute carrier organic anion transporter family member 6A1)
- GSTK1 (glutathione S-transferase kappa 1)

Disease: Ascorbic Acid Deficiency
UMLS: C0003969
